ALK
Homo sapiens, Harmonizome dataset Pathway Commons Protein-Protein Interactions

anaplastic lymphoma receptor tyrosine kinase. This gene encodes a receptor tyrosine kinase, which belongs to the insulin receptor superfamily. This protein comprises an extracellular domain, an hydrophobic stretch corresponding to a single pass transmembrane region, and an intracellular kinase domain. It plays an important role in the development of the brain and exerts its effects on specific neurons in the nervous system. This gene has been found to be rearranged, mutated, or amplified in a series of tumours including anaplastic large cell lymphomas, neuroblastoma, and non-small cell lung cancer. The chromosomal rearrangements are the most common genetic alterations in this gene, which result in creation of multiple fusion genes in tumourigenesis, including ALK (chromosome 2)/EML4 (chromosome 2), ALK/RANBP2 (chromosome 2), ALK/ATIC (chromosome 2), ALK/TFG (chromosome 3), ALK/NPM1 (chromosome 5), ALK/SQSTM1 (chromosome 5), ALK/KIF5B (chromosome 10), ALK/CLTC (chromosome 17), ALK/TPM4 (chromosome 19), and ALK/MSN (chromosome X).[provided by RefSeq, Jan 2011] (NCBI Entrez Gene Database, 238)

Link: http://www.ncbi.nlm.nih.gov/gene/238
Set type: interacting protein
Association: protein-protein associations from low-throughput or high-throughput protein-protein interaction data
Measurement: association by data aggregation

Genes (110):
ABL1, ABL2, ACAD11, ACVR1, ARHGAP9, ATIC, AURKA, AURKB, AXL, AZI2, BMP2K, CDK13, CENPF, DGKZ, EIF4B, EPHA1, EPHA2, EPHB2, EPHB3, EPHB4, ERRFI1, FER, FN3K, GAK, GRB2,
HSP90AA1, HSP90AB1, HSPD1, IKBKE, IKBKG, INSL6, IRAK1, IRF7, IRS1, IRS4, ITK, ITPR3, JAK1, JAK2, JAK3, KRT18, KRT74, LIMK1, LIMK2, LMNB1, MAP2K4, MAP2K7, MAP3K1, MAP3K3, MAP3K4,
MAP3K5, MAP4K2, MAP4K3, MAP4K5, MAPK1, MAPK8IP3, MARK1, MDK, MEP1B, MERTK, MST1R, MTIF2, MYBPC3, MYLK, NPM1, NUAK1, PDLIM5, PDX1, PIK3CB, PIK3R1, PIK3R2, PKM, PLCB2, PLCG1, PPP2R5E,
PRKD2, PTK2, PTK2B, PTN, PTPN11, PTPRB, PTPRG, PTPRJ, PTPRK, PTPRZ1, RAB35, RAD17, RIPK2, SFPQ, SH3GL3, SHC1, SHC3, SLK, SMC6, SOCS1, SOCS5, SRCIN1, STAT3, STK4, TANK,
TBK1, TBKBP1, TNFRSF8, TNK2, TRAF2, TYK2, UBASH3A, VASP, VAV3, ZC3HC1
